Organism: Homo sapiens
Source: ChEA3 tissue library, heart
Content: genes co-expressed with the factor in samples of this tissue

Co-expressed genes (300):
ARL6IP6, NPM1, NIP7, PPAT, AUNIP, MIS18A, SALL4, WDR43, ZWILCH, SYT14, UTP18, CORO2A, KIF5C, GULP1, DUSP4, ELOVL6, TAF4B, EXOSC3, UMPS, DBF4, MASTL, NLN, CHD1L, CDK5R1, SRPK1,
ARL6IP1, CCT5, CENPH, RCN2, SPRING1, CHEK1, RAD51, SET, OTX2, MREG, PAPSS1, DSCC1, LONRF1, C1GALT1, YARS2, MYO19, CELSR3, SINHCAF, RAN, SNRPD1, NLE1, XRN2, SLC35F2, DDX31, RPS6,
RCE1, ZNF281, FLVCR1, CNOT9, RAD54B, NUP50, HNRNPF, DCAF13, ZIC2, EPCAM, INA, SKA3, FANCD2, SRSF7, RUMY4, IFT52, TDP1, CDC25C, ABRACL, CHEK2, RNASEH2A, CDCA8, SERINC5, TOP1MT, RCC2,
CNTNAP2, HAUS6, NUDT11, CDYL, MTF2, WDHD1, PAICS, FZD7, TAF1B, ORC1, CEP72, MEX3C, CDCA4, CENPU, NDC1, ZNF695, PIMREG, HAUS1, SLC25A13, BUB3, DEPDC1B, EEF1A1, ERI1, PROKR1, POLR3D,
NUDT10, TKT, BAG4, ABHD17B, CAD, PAWR, NUP205, MND1, YEATS4, RUMY2, LSM6, JPT2, CDK7, FOXA3, FKBP1B, MAGOHB, TTLL4, RAB17, AP1M2, RPSA, PRPF40A, GAD1, PTBP3, DDX27, MSH6,
RRP1B, TIPIN, RHNO1, BCAT1, E2F3, TMX1, VPS33B, TESMIN, ZNF391, RFWD3, USP27X, CAAP1, PELI2, CPSF4, KCNK5, DRAXIN, EEF1B2, NUFIP1, JPT1, VRTN, HMGCR, UCK2, RPL12, TRIP13, ELOVL4,
TLCD1, GNG4, CCT4, KDM2B, FANCI, DDX52, SF3A3, ITGB3BP, KDF1, RAB3B, NETO2, P3H2, NKX1-2, CCNB1, ZIC3, CTBP2, CYFIP1, CKS2, TMEM97, TMA16, PDCD11, RPS18, AEN, NCAN, GID8,
HNRNPC, RUMY1, NCAPG2, RPL15, HMGB3, PNO1, GALNT12, ARF3, CTSV, UTP3, STX3, HJURP, ESRP1, ZCCHC9, FGFR4, SAE1, TRIM6, MTHFD2, NALF1, PAK1, CLDN19, RPLP0, TMPRSS2, FAM86C2P, ZBED4,
BORA, PSRC1, ZNF195, SELENOV, NUDCD1, LIN28A, KCNK12, PPM1H, TIMELESS, BRIX1, FOXJ1, MAP7, NIFK, LOC102724560, SHANK2, TRIM59, PHF13, RAB25, CECR2, RAB39B, NUDT5, TAF5, PPIA, TMEM216, RUBCNL,
CIP2A, ST8SIA3, APOC1, ZNF215, LDAH, INAVA, SV2A, CDCA5, GTPBP4, TLCD3A, CCDC138, PSTPIP2, DNAJC2, SKP2, TMEM183A, SLC35B4, CBX1, MAP3K9, ZWINT, WDR75, CTH, LRRC8D, PTPRZ1, PAQR3, METAP2,
PNPLA3, ITPRIPL1, APTX, APRT, GMPS, CDC25A, FAXC, GCNT1, IDH1, POC1A, POLR1G, DLGAP5, ZNF48, CDC6, ARL4C, STIL, PTBP1, DNA2, ZNF202, ZNF165, NKAIN1, CCT6A, FBXO5, DDX18, HMGXB4,
POLR1C, FBL, SLBP, RAD54L, EPOP, RIPK2, NET1, PRR11, PLPPR5, PELI1, NAT10, HS3ST3A1, CDCA7, NUDT1, SUMO2, TCP1, RBM15B, TDG, IARS1, CRYGN, CCNB2, DUSP12, VSIG10L, NOLC1, SMARCD1

Transcription factor: TGIF1 (TGFB induced factor homeobox 1)
